L-glutamine import across plasma membrane
Rattus norvegicus, Gene Ontology annotations

The directed movement of L-glutamine from outside of a cell, across the plasma membrane and into the cytosol.

Identifier: GO:1903803
Synonyms: L-glutamine import into cell; L-glutamine uptake
Parent terms: is a L-glutamine transport; is a amino acid import across plasma membrane; is a L-alpha-amino acid transmembrane transport
Aspect: biological process
Evidence codes: IDA direct assay; IEA electronic annotation; ISO sequence orthology; ISS sequence or structural similarity

Genes annotated directly (5):
- Slc38a1 (solute carrier family 38, member 1): involved in, IDA PMID:10660562; IDA (part of glutamatergic neuron; part of GABAergic neuron) PMID:12684517; ISS; IEA; 1 more
- Slc1a5 (solute carrier family 1 member 5): involved in, IDA PMID:10537079
- Slc38a3 (solute carrier family 38, member 3): involved in, IDA PMID:11742981; IDA PMID:11850497; IDA PMID:17909850; IDA PMID:21525297; 3 more
- Slc38a2 (solute carrier family 38, member 2): involved in, IDA PMID:18832333
- Slc38a5 (solute carrier family 38, member 5): involved in, IDA PMID:15218073; IDA PMID:16249471; ISS; IEA; 1 more
